Dystonia 3, Torsion, X-Linked
Homo sapiens, Enrichr library DisGeNET

Set type: genes associated with a disease
Resource: https://www.disgenet.org

Genes (11):
CSF2RA DSC3 FOXO4 NONO NPY PGK1 PRKRA SLC2A1 TAF1 TH THAP1
